Organism: Xenopus tropicalis
Source: Gene Ontology annotations
Aspect: biological process
Evidence codes: IBA biological aspect of ancestor; IEA electronic annotation; ISS sequence or structural similarity

Genes annotated directly (5):
- cdc14a (cell division cycle 14A): involved in, IBA
- map10 (microtubule associated protein 10): involved in, IBA
- cdc14b (cell division cycle 14B): involved in, IBA
- cspp1 (centrosome and spindle pole associated protein 1): acts upstream of or within, IEA | involved in, IBA
- aurkb (aurora kinase B): acts upstream of or within, ISS

GO term: positive regulation of cytokinesis
Any process that activates or increases the frequency, rate or extent of the division of the cytoplasm of a cell, and its separation into two daughter cells.
Identifier: GO:0032467
Synonyms: up regulation of cytokinesis; up-regulation of cytokinesis; upregulation of cytokinesis
Parent terms: is a regulation of cytokinesis; is a positive regulation of cell division; is a positive regulation of cell cycle process
Regulates: positively regulates cytokinesis
